microRNA set: SDC1
Species: Homo sapiens
Database: miEAA, miRTarBase mature

microRNAs (16):
- hsa-miR-10b-5p
- hsa-miR-1264
- hsa-miR-143-3p
- hsa-miR-149-5p
- hsa-miR-302a-3p
- hsa-miR-375-3p
- hsa-miR-4480
- hsa-miR-4668-5p
- hsa-miR-4756-3p
- hsa-miR-4778-3p
- hsa-miR-494-3p
- hsa-miR-5582-5p
- hsa-miR-652-5p
- hsa-miR-6732-3p
- hsa-miR-6740-3p
- hsa-miR-9-5p
